Organism: Homo sapiens
Source: miEAA, miRTarBase mature

microRNAs (59):
hsa-miR-1247-3p, hsa-miR-1273h-5p, hsa-miR-128-3p, hsa-miR-149-3p, hsa-miR-192-5p, hsa-miR-210-3p, hsa-miR-223-5p, hsa-miR-30b-3p, hsa-miR-30c-1-3p, hsa-miR-30c-2-3p, hsa-miR-3122, hsa-miR-33b-3p, hsa-miR-3613-3p, hsa-miR-3646, hsa-miR-3659, hsa-miR-3662, hsa-miR-3689a-3p, hsa-miR-3689b-3p, hsa-miR-3689c, hsa-miR-3689d, hsa-miR-371a-3p, hsa-miR-371b-3p, hsa-miR-377-5p, hsa-miR-3913-5p, hsa-miR-450a-1-3p,
hsa-miR-455-3p, hsa-miR-4658, hsa-miR-4662a-3p, hsa-miR-4728-5p, hsa-miR-515-3p, hsa-miR-519e-3p, hsa-miR-548p, hsa-miR-570-3p, hsa-miR-574-5p, hsa-miR-6086, hsa-miR-6134, hsa-miR-627-5p, hsa-miR-6499-3p, hsa-miR-6513-5p, hsa-miR-6516-5p, hsa-miR-6779-5p, hsa-miR-6780a-5p, hsa-miR-6785-5p, hsa-miR-6788-5p, hsa-miR-6790-5p, hsa-miR-6799-5p, hsa-miR-6807-5p, hsa-miR-6851-5p, hsa-miR-6867-5p, hsa-miR-6880-5p,
hsa-miR-6883-5p, hsa-miR-6894-5p, hsa-miR-7106-5p, hsa-miR-7847-3p, hsa-miR-7977, hsa-miR-8088, hsa-miR-887-5p, hsa-miR-924, hsa-miR-943

microRNA set: ESCO2
